Organism: Homo sapiens
Source: Enrichr library lncHUB lncRNA Co-Expression
Set type: genes whose expression correlates most with the named gene across public RNA-seq samples
Resource: https://amp.pharm.mssm.edu/lnchub/

Genes (100):
ABCC5, ABL2, ACAP2, ACOT7, ADH7, ALG3, ATP1B3, BCL2A1, BICD2, C21orf91, CAPG, CARD16, CD109, CDK2, CEP19, CHIT1, CLDN1, CNIH3, CORO1C, DNAJB11, DSG3, EHBP1, EIF4G1, EIF5A2, FAM89A,
FBXO45, FXR1, GM2A, GPNMB, GSTO1, HAS3, HPS4, HPS5, HTRA4, IFI16, IGSF3, IGSF6, JOSD1, KIAA0930, KRTAP19-1, LILRB4, LRP12, LSG1, MREG, MYO5A, NECTIN1, NFE2L2, NPC1, NPL, NUP50,
NUP93, OPA1, OR8D1, OSTF1, OSTM1, PCYT1A, PEDS1, PERP, PES1, PIK3CD, PITPNB, PKP1, PLA2G2D, PLD1, PLXNA1, POLR3G, PRDM13, PRDM7, PSMD2, RAB7A, RAET1L, RAP2B, RNASEH1, RNF168, RUNX3,
SENP2, SENP5, SGK1, SLAMF7, SLAMF8, SLC35G1, SLC6A15, SNCA, SPATS1, SPRR4, SPSB1, STK10, STX7, TBCCD1, TFIP11, TM4SF19, TM4SF19-DYNLT2B, TP63, TRPV2, TTL, UBXN2A, WDR53, WIPI1, XXYLT1, ZNF106

Gene list: LINC01010
